Organism: Bos taurus
Source: Gene Ontology annotations
Aspect: molecular function
Evidence codes: IBA biological aspect of ancestor; IDA direct assay; IEA electronic annotation; ISS sequence or structural similarity

Genes annotated directly (4):
- PRR7 (proline rich 7, synaptic): enables, IEA
- UCP1 (uncoupling protein 1): enables, IEA; ISS
- FABP4: enables, IEA; ISS
- PAEP (progestagen-associated endometrial protein): enables, IDA PMID:9867826

Genes annotated directly: enables, IBA (4):
- FABP2
- FABP3
- FABP9
- LOC132345588 (fatty acid-binding protein, heart-like)

Further genes annotated to more specific terms (3):
- ALOX5AP (arachidonate 5-lipoxygenase activating protein)
- PPARD (peroxisome proliferator activated receptor delta)
- TMEM175 (transmembrane protein 175)

GO term: long-chain fatty acid binding
Binding to a long-chain fatty acid. A long-chain fatty acid has an aliphatic tail containing 13 to 22 carbons.
Identifier: GO:0036041
Synonyms: long chain fatty acid binding
Parent terms: is a fatty acid binding
Child terms with annotated genes: icosatetraenoic acid binding (2); linoleic acid binding (1)
